Hippo signaling regulation
Homo sapiens, Harmonizome dataset WikiPathways Pathways 2024

Link: https://www.wikipathways.org/pathways/WP4540.html
Set type: pathway
Association: protein-pathway associations from curated pathways
Measurement: association by literature curation

Genes (98):
- CDH17 (cadherin 17)
- KDR (kinase insert domain receptor)
- TCF7L2 (transcription factor 7 like 2)
- GNA11 (G protein subunit alpha 11)
- CDH15 (cadherin 15)
- PRKAG2 (protein kinase AMP-activated non-catalytic subunit gamma 2)
- NGFR (nerve growth factor receptor)
- WWTR1 (WW domain containing transcription regulator 1)
- CTNNB1 (catenin beta 1)
- FGFR2 (fibroblast growth factor receptor 2)
- PRKCI (protein kinase C iota)
- FGFR3 (fibroblast growth factor receptor 3)
- MTOR (mechanistic target of rapamycin kinase)
- CDH24 (cadherin 24)
- NF2 (NF2, moesin-ezrin-radixin like (MERLIN) tumor suppressor)
- FLT1 (fms related receptor tyrosine kinase 1)
- PRKAB2 (protein kinase AMP-activated non-catalytic subunit beta 2)
- TEAD3 (TEA domain transcription factor 3)
- GNAI3 (G protein subunit alpha i3)
- MET (MET proto-oncogene, receptor tyrosine kinase)
- CDC42 (cell division cycle 42)
- PRKACG (protein kinase cAMP-activated catalytic subunit gamma)
- TEAD4 (TEA domain transcription factor 4)
- CDH4 (cadherin 4)
- PRKAR1B (protein kinase cAMP-dependent type I regulatory subunit beta)
- PRKAA2 (protein kinase AMP-activated catalytic subunit alpha 2)
- CDH20 (cadherin 20)
- EGFR (epidermal growth factor receptor)
- CDH9 (cadherin 9)
- GNAS (GNAS complex locus)
- MST1 (macrophage stimulating 1)
- YAP1 (Yes1 associated transcriptional regulator)
- IGF1R (insulin like growth factor 1 receptor)
- NTRK1 (neurotrophic receptor tyrosine kinase 1)
- PRKD3 (protein kinase D3)
- PRKCH (protein kinase C eta)
- PRKAR1A (protein kinase cAMP-dependent type I regulatory subunit alpha)
- FGFR1 (fibroblast growth factor receptor 1)
- PRKAB1 (protein kinase AMP-activated non-catalytic subunit beta 1)
- CDH2 (cadherin 2)
- TCF7 (transcription factor 7)
- CDH11 (cadherin 11)
- FLT3 (fms related receptor tyrosine kinase 3)
- LEF1 (lymphoid enhancer binding factor 1)
- CDH8 (cadherin 8)
- SMAD2 (SMAD family member 2)
- CDH18 (cadherin 18)
- PLCB4 (phospholipase C beta 4)
- CDH1 (cadherin 1)
- TCF7L1 (transcription factor 7 like 1)
- CDH22 (cadherin 22)
- SMAD3 (SMAD family member 3)
- PRKCB (protein kinase C beta)
- PRKAR2A (protein kinase cAMP-dependent type II regulatory subunit alpha)
- PRKAR2B (protein kinase cAMP-dependent type II regulatory subunit beta)
- TEAD1 (TEA domain transcription factor 1)
- PLCB1 (phospholipase C beta 1)
- LATS1 (large tumor suppressor kinase 1)
- RAC1 (Rac family small GTPase 1)
- LATS2 (large tumor suppressor kinase 2)
- GNAI2 (G protein subunit alpha i2)
- CSF1R (colony stimulating factor 1 receptor)
- TEAD2 (TEA domain transcription factor 2)
- RHOA (ras homolog family member A)
- PRKCQ (protein kinase C theta)
- PRKCZ (protein kinase C zeta)
- PRKCA (protein kinase C alpha)
- CDH16 (cadherin 16)
- INSR (insulin receptor)
- PRKAG3 (protein kinase AMP-activated non-catalytic subunit gamma 3)
- EPHA2 (EPH receptor A2)
- PDGFRA (platelet derived growth factor receptor alpha)
- KIT (KIT proto-oncogene, receptor tyrosine kinase)
- PDGFRB (platelet derived growth factor receptor beta)
- PLCB3 (phospholipase C beta 3)
- PRKAG1 (protein kinase AMP-activated non-catalytic subunit gamma 1)
- GNAL (G protein subunit alpha L)
- CDH13 (cadherin 13)
- CDH7 (cadherin 7)
- PRKCG (protein kinase C gamma)
- STK3 (serine/threonine kinase 3)
- CDH5 (cadherin 5)
- TEK (TEK receptor tyrosine kinase)
- PRKACA (protein kinase cAMP-activated catalytic subunit alpha)
- PLCB2 (phospholipase C beta 2)
- CDH19 (cadherin 19)
- CDH6 (cadherin 6)
- CDH10 (cadherin 10)
- PRKCE (protein kinase C epsilon)
- FGFR4 (fibroblast growth factor receptor 4)
- FLT4 (fms related receptor tyrosine kinase 4)
- PRKACB (protein kinase cAMP-activated catalytic subunit beta)
- PRKAA1 (protein kinase AMP-activated catalytic subunit alpha 1)
- PRKCD (protein kinase C delta)
- CDH3 (cadherin 3)
- CDH12 (cadherin 12)
- GNAQ (G protein subunit alpha q)
- NTRK2 (neurotrophic receptor tyrosine kinase 2)
